Organism: Homo sapiens
Source: LncTarD

Positively regulated targets (1):
- AXL (AXL receptor tyrosine kinase): Renal cell carcinoma, chemosensitivity(+);cancer progression(-); PMID 31501521

Regulator (lncRNA or gene): TASR (serine and arginine rich splicing factor 10)
